Organism: Danio rerio
Source: ZFIN single-gene phenotypes, by affected structure or process
Aspect: zebrafish anatomy

Genes whose perturbation gives this phenotype (6):
- fgf8a (fibroblast growth factor 8a): (bone mineralization decreased occurrence) fgf8a<ti282a/ti282a> ZDB-PUB-190902-20; (bone mineralization decreased occurrence) fgf8a<ti282a/+> ZDB-PUB-190902-20
- acvr2ba (activin A receptor type 2Ba): (aplastic) WT + MO1-acvr2ba ZDB-PUB-050701-3
- rfc2 (replication factor C (activator 1) 2): (morphology) rfc2<ck179a/ck179a> ZDB-PUB-241008-4
- acvr2aa (activin A receptor type 2Aa): (aplastic) WT + MO1-acvr2aa ZDB-PUB-050701-3
- shoc2 (SHOC2 leucine rich repeat scaffold protein): (ossification decreased occurrence) shoc2<uky102/uky102> ZDB-PUB-181018-7; (ossification decreased occurrence) shoc2<uky101/uky101> ZDB-PUB-181018-7
- rfc5 (replication factor C (activator 1) 5): (morphology) rfc5<ck171a/ck171a> ZDB-PUB-241008-4

Phenotype: branchiostegal ray 1
Branchiostegal ray that is the most anterior ray which ossifies last (5.5 mm NL).
Identifier: ZFA:0001279
Synonyms: branchiostegal rays 1
Parent terms: is a branchiostegal ray
